Organism: Mus musculus
Source: miEAA, NPInter mature

microRNAs (16):
- mmu-miR-7002-3p
- mmu-miR-200a-3p
- mmu-miR-199b-5p
- mmu-miR-34c-5p
- mmu-miR-218-5p
- mmu-miR-362-5p
- mmu-miR-449b
- mmu-miR-141-3p
- mmu-miR-1224-5p
- mmu-miR-493-3p
- mmu-miR-382-5p
- mmu-miR-329-3p
- mmu-miR-489-3p
- mmu-miR-425-5p
- mmu-miR-7b-5p
- mmu-miR-7a-5p

microRNA set: NONMMUG014524
